Organism: Homo sapiens
Source: singleCellBase
Tissue: Skin

Markers, PMID 31836271 (25):
- ART3 (ADP-ribosyltransferase 3 (inactive))
- CDH19 (cadherin 19)
- GPM6B (glycoprotein M6B)
- TMEM176B (transmembrane protein 176B)
- SNCA (synuclein alpha)
- PRNP (prion protein (Kanno blood group))
- CLU (clusterin)
- GFRA3 (GDNF family receptor alpha 3)
- HSPA12A (heat shock protein family A (Hsp70) member 12A)
- CD9 (CD9 molecule)
- FXYD1 (FXYD domain containing ion transport regulator 1)
- NTM (neurotrimin)
- S100B (S100 calcium binding protein B)
- SCN7A (sodium voltage-gated channel alpha subunit 7)
- PCSK2 (proprotein convertase subtilisin/kexin type 2)
- MPZ (myelin protein zero)
- SEMA3B (semaphorin 3B)
- PLP1 (proteolipid protein 1)
- NRXN1 (neurexin 1)
- MATN2 (matrilin 2)
- PMP2 (peripheral myelin protein 2)
- CRYAB (crystallin alpha B)
- NDRG2 (NDRG family member 2)
- CADM1 (cell adhesion molecule 1)
- PMP22 (peripheral myelin protein 22)

Markers, PMID 32035984 (1):
GLDN

Cell type: Schwann cells, Skin
Papers: Transcriptome landscape of myeloid cells in Human skin reveals diversity, rare populations and putative DC progenitors | Single-cell transcriptome analysis of Human skin identifies novel fibroblast subpopulation and enrichment of immune subsets in atopic dermatitis
